STP22
Saccharomyces cerevisiae, YeastEnrichr library PPI Hubs BioGRID 2018

Set type: interaction partners of the named gene

Genes (55):
LNP1, HEK2, SLA1, BRO1, VPS64, NCA2, HSE1, VPS28, DYN1, CTR9, VPS27, NOT3, KEL1, TUP1, VPS36, MYO2, LSB3, PEX13, MVB12, YSC84, VPS20, CPS1, SNN1, CDC3, YCK2,
NUF2, SMY1, UBI4, YPL216W, SED5, SSB2, HOF1, ARR1, PGD1, GRH1, RPT5, DHH1, EBP2, RIM8, DOA4, SPC25, SRN2, STP22, FMP27, TSC11, YGR130C, REC107, MPD2, PDS5, GON7,
SNX41, HSK3, UBC, VPS51, TMA17
